# PMC5058662 F3

Organism: Homo sapiens
Source: Enrichr library PFOCR Pathways 2023
Set type: genes read from a pathway figure of a published paper
Resource: https://pfocr.wikipathways.org/

Genes (19):
JUN, CCL5, CD80, CXCL9, AKT1, TLR4, CCL3, CCL4, TLR2, CD40, CXCL11, AKT2, CD86, IL1B, IL6, FOS, CXCL10, TNF, AKT3

Study: PMC5058662
